localization within membrane
Homo sapiens, miEAA, miRPathDB GO Biological process mature

microRNAs (2):
- hsa-miR-574-3p
- hsa-miR-200c-3p
